Organism: Homo sapiens
Source: Enrichr library Rummagene kinases
Set type: gene sets mined from supplementary tables of open-access papers
Resource: https://rummagene.com/

Genes (209):
EP300, NSF, BCAR1, HDAC4, TYW5, SNX17, NEO1, SEC14L1, DDX23, ZNF605, ZBTB46, ZNF329, MTMR2, MUC3A, TAB2, NOP2, TAB3, KAT7, ZFHX2, CTDP1, RFX7, WDR44, PDLIM7, ZNF585B, BUB1B-PAK6,
DHX9, ZNF557, ZNF558, ZNF841, ZNF333, ZNF728, PRKCA, ZFAND3, RBM26, MACF1, KLF5, RASGRF2, PLCH1, ZNF490, ZNF880, AHNAK, NHERF2, RNF40, ABCC8, ZFP14, SAP18, SELPLG, RPRD2, NOL4L, ILF2,
PCF11, NECAP1, KIF13A, PODNL1, DRC2, ZNF629, BUD13, ANKRD17, FAM117B, UNC5C, SLC4A2, SRRM2, PAK6, ARHGAP8, PRDM16, ZKSCAN8, ANO1, FLVCR1, MUC16, RNF20, RAD21, FRS2, BIRC6, FPR1, ZFP82,
MFF, ZNF367, WDR20, HBEGF, PHC3, TRAK1, ZFP30, FARP1, PPM1D, PALM2AKAP2, ZNF595, ZNF716, OR2T35, MYH9, ZNF106, SOX5, RIMS2, ZNF287, SLCO5A1, ZNF429, DBN1, TSC1, ZNF267, ZNF90, EHD1,
BIN2, HOXB13, PRAG1, PCDHB10, TXLNA, TPRN, MICA, SAMD1, FYB1, SPAG9, CAMSAP1, ENO2, ZNF395, ZNF726, CSPG4, MYH1, CFTR, CHD4, VAPA, ZNF836, COL4A6, MCTP2, RRP1, PLEKHO1, PLEKHG3,
HAL, MUC19, TMEM51, RBM10, MUC17, RNF11, CCDC57, HERC2, SAMHD1, OR2T2, EPB41L2, ZNF585A, FBXO32, EHMT2, SAMD15, MAP1A, ZFP41, INVS, TAF1L, ZNF732, SYNM, FYCO1, PHF20L1, ZNF708, MAP3K6,
GRIN1, PCDHB9, TAF1, SMARCA2, CYB5A, ZNF263, PTK7, TOX4, RAPGEF6, SHROOM4, CYB5R2, MOXD1, SORL1, PJA1, SDC3, PLEKHA7, WDR55, ZNF117, NFX1, TBC1D13, ZNF718, RANGAP1, ARVCF, DOK3, PPFIA3,
MICB, NTAQ1, DMRT3, CCDC89, IRS1, ZFP2, EPS15L1, PPRC1, MOGS, UBR4, ZBTB20, MDC1, SUPT6H, ZNF136, GYS2, BRSK2, TCOF1, CCDC93, RMI1, HPS6, MANEA, AURKB, MAP2, MBD1, CLIC1,
ZNF250, YTHDF1, MUC3B, LRRTM2, GOLGA3, ZNF471, ZNF318, USP10, MYO3B

Set: PMC9700786-41467 2022 34980 MOESM5 ESM.xlsx-14-3-3 CHK2 Thr Hi-P-Unnamed 3 CHEK2
Study: PMC9700786
